Gene set: aminoaciduria
Species: Mus musculus (genes given as human orthologs)
Database: Harmonizome dataset MPO Gene-Phenotype Associations
Description: An increased concentration of an amino acid in the urine. (Human Phenotype Ontology, HP_0003355)
Link: http://www.informatics.jax.org/searches/Phat.cgi?id=MP:0003311
Set type: phenotype
Association: gene-phenotype associations from phenotyping studies of knockout mice
Measurement: association by various assays depending on phenotype

Genes (21):
- AGA (aspartylglucosaminidase)
- AKR1A1 (aldo-keto reductase family 1 member A1)
- APRT (adenine phosphoribosyltransferase)
- CLCN5 (Cl-/H+ antiporter 5)
- CLTRN (collectrin, amino acid transport regulator)
- CTH (cystathionine gamma-lyase)
- DBT (dihydrolipoamide branched chain transacylase E2)
- FAH (fumarylacetoacetate hydrolase)
- GCDH (glutaryl-CoA dehydrogenase)
- HAL (histidine ammonia-lyase)
- HGD (homogentisate 1,2-dioxygenase)
- HNF1A (HNF1 homeobox A)
- MOCS1 (molybdenum cofactor synthesis 1)
- SLC16A10 (solute carrier family 16 member 10)
- SLC22A5 (solute carrier family 22 member 5)
- SLC23A1 (solute carrier family 23 member 1)
- SLC3A1 (solute carrier family 3 member 1)
- SLC6A18 (solute carrier family 6 member 18)
- SLC6A19 (solute carrier family 6 member 19)
- SLC7A7 (solute carrier family 7 member 7)
- SLC7A9 (solute carrier family 7 member 9)
